Organism: Danio rerio
Source: Gene Ontology annotations
Aspect: biological process
Evidence codes: IBA biological aspect of ancestor

Genes annotated directly (2):
- pole (polymerase (DNA directed), epsilon): involved in, IBA
- pold3 (polymerase (DNA-directed), delta 3, accessory subunit): involved in, IBA

GO term: nucleotide-excision repair, DNA gap filling
Repair of the gap in the DNA helix by DNA polymerase and DNA ligase after the portion of the strand containing the lesion has been removed by pyrimidine-dimer repair enzymes.
Identifier: GO:0006297
Parent terms: is a DNA metabolic process; part of nucleotide-excision repair
